# voltage-gated chloride channel activity

Organism: Mus musculus
Source: Gene Ontology annotations
Aspect: molecular function
Evidence codes: IBA biological aspect of ancestor; IDA direct assay; IEA electronic annotation; IMP mutant phenotype; ISO sequence orthology; ISS sequence or structural similarity

Enables the transmembrane transfer of a chloride ion by a voltage-gated channel. A voltage-gated channel is a channel whose open state is dependent on the voltage across the membrane in which it is embedded.

Genes annotated directly (11):
- Clcn4 (chloride channel, voltage-sensitive 4): enables, IEA
- Clcn3 (chloride channel, voltage-sensitive 3): enables, ISS; ISO
- Clcnkb (chloride channel, voltage-sensitive Kb): enables, IEA; IBA
- Clcnka (chloride channel, voltage-sensitive Ka): enables, IEA; IBA
- Ano6 (anoctamin 6): enables, IEA; ISO
- Clcn1 (chloride channel, voltage-sensitive 1): enables, IEA; ISS; IBA; ISO
- Ano1 (anoctamin 1, calcium activated chloride channel): enables, IDA PMID:22634729
- Clcn6 (chloride channel, voltage-sensitive 6): enables, IEA; ISS; IBA; ISO
- Clcn2 (chloride channel, voltage-sensitive 2): enables, IMP (occurs in acinar cell; occurs in parotid duct) PMID:11976342; IEA; ISS; IBA; 1 more
- Tmc4 (transmembrane channel-like gene family 4): enables, IMP PMID:34429071; IBA; ISO
- Clcn5 (chloride channel, voltage-sensitive 5): enables, IEA; IBA; ISO

Identifier: GO:0005247
Synonyms: voltage gated chloride channel activity; voltage-dependent chloride channel activity
Parent terms: is a chloride channel activity; is a voltage-gated monoatomic anion channel activity
